Organism: Mus musculus
Source: MSigDB 2026.2.Mm, Mammalian Phenotype Ontology

Members (5):
Gfer Msrb1 Nfe2l2 Selenov Sike1

Set: MP_INCREASED_LIVER_MALONDIALDEHYDE_LEVEL
increase in the amount of malonaldehyde in the liver
Exact source: MP:0014870
